Organism: Danio rerio
Source: ZFIN single-gene phenotypes, by affected structure or process
Aspect: zebrafish anatomy

Genes whose perturbation gives this phenotype (2):
- nkx3-2 (NK3 homeobox 2): (immobile) nkx3-2<el802/el802> ZDB-PUB-210120-15
- sp7 (Sp7 transcription factor): (poorly ossified) sp7<hu2790/hu2790> ZDB-PUB-160320-10

Phenotype: orbitosphenoid
Large median unpaired cartilage bone consisting of two diverging plates. Positioned medial to the eye. The orbitosphenoid develops from the Trabeculae communis and forms the anterior and anteriolateral boundary of the orbital foramen and constitutes a significant part of the sidewalls and floor of the cranial cavity. Bordered by the lateral ethmoid anteriorly, and the pterosphenoid posteriorly, The orbitosphenoid may extend ventrally to meet the parasphenoid. In the adult, the orbitosphenoid is fused ventrally to the parasphenoid via a thin sheet of bone.
Identifier: ZFA:0000253
Synonyms: orbitosphenoids
Parent terms: is a endochondral bone; part of sphenoid region; part of chondrocranium; part of neurocranium; part of palate
